Organism: Macaca mulatta
Source: Gene Ontology annotations
Aspect: molecular function
Evidence codes: IBA biological aspect of ancestor; IEA electronic annotation

Genes annotated directly (1):
- LIPT2: enables, IEA; IBA

GO term: lipoyl(octanoyl) transferase activity
Catalysis of the reaction: L-lysyl-[protein] + octanoyl-[ACP] = H+ + holo-[ACP] + N6-octanoyl-L-lysyl-[protein].
Identifier: GO:0033819
Synonyms: lipoate/octanoate transferase activity; lipoyl (octanoyl)-acyl carrier protein:protein transferase activity; lipoyl (octanoyl)-acyl-carrier-protein-protein N-lipoyltransferase activity; octanoyl-acyl carrier protein-protein N-octanoyltransferase activity; octanoyl-acyl-carrier-protein-protein N-octanoyltransferase activity; octanoyl-acyl-carrier-protein:protein N-octanoyltransferase activity
Parent terms: is a acyltransferase activity, transferring groups other than amino-acyl groups; is a catalytic activity, acting on a protein
